# GOBP_DEOXYRIBONUCLEOSIDE_TRIPHOSPHATE_BIOSYNTHETIC_PROCESS

Organism: Homo sapiens
Source: MSigDB 2026.2.Hs, GO biological process

deoxyribonucleoside triphosphate biosynthetic process

Members (5):
- TYMS (thymidylate synthetase)
- CMPK2 (cytidine/uridine monophosphate kinase 2)
- NME3 (NME/NM23 nucleoside diphosphate kinase 3)
- CDADC1 (cytidine and dCMP deaminase domain containing 1)
- DTYMK (deoxythymidylate kinase)

Exact source: GO:0009202
